miR-450a-5p
Mus musculus, TargetScan Mouse

Method: predicted from conserved seed matches in 3' UTRs; 8mer sites are usually the strongest, then 7mer-m8 and 7mer-A1

Predicted targets whose best site is 7mer-1a (4):
- Zfp385a (zinc finger protein 385A)
- Creb1 (cAMP responsive element binding protein 1)
- Slc16a3 (solute carrier family 16 (monocarboxylic acid transporters), member 3)
- Amd1 (S-adenosylmethionine decarboxylase 1)

Predicted targets whose best site is 7mer-m8 (2):
Fzd1, Slc43a1

Predicted targets whose best site is 8mer (6):
- 2310022B05Rik (RIKEN cDNA 2310022B05 gene)
- Anks1b (ankyrin repeat and sterile alpha motif domain containing 1B)
- Dusp10 (dual specificity phosphatase 10)
- Gna13 (guanine nucleotide binding protein, alpha 13)
- Khdrbs1 (KH domain containing, RNA binding, signal transduction associated 1)
- Vgll4 (vestigial like family member 4)
